# TBX22 (T-box transcription factor 22)

Organism: Homo sapiens
Source: ChEA3 tissue library, pancreas
Content: genes co-expressed with the factor in samples of this tissue

Co-expressed genes (299):
NREP, DLL1, SLITRK2, TMSB15A, PURG, TMEM35A, IGLON5, GPC2, SMTNL2, UGT3A1, TSGA10IP, NPY1R, PTN, PMEL, SLC7A3, PTPN5, CCKBR, VRTN, MDK, CA14, TSPAN6, TMEFF1, NPY5R, NIPSNAP1, GUCA1A,
SPSB4, AMOT, CRYM, RP11-235G24.2, LHFPL1, SPMIP5, CRABP1, EMID1, GATA4, RCOR2, NEUROG3, ISX, SOX11, TEAD2, TUBB2B, SSC4D, RNASEH1P1, SBK1, COL26A1, PGM5P4, ADAMTS7, FBN3, PGA5, CCDC160, GYG2,
NLGN4X, ANGPT2, TRABD2B, TYRO3, TMEM98, MACROH2A2, ART5, KDM6A, LIN28B, FAM181B, ARID3B, QPRT, CNTNAP4, ZCCHC12, PTPN13, HES3, CPXM1, AMHR2, FBLN1, FIGNL2, SLN, CRISPLD1, LIN28A, CCDC60, RCN2,
WFIKKN1, ARHGAP42P2, DPP10, COL4A6, CBX2, GPC3, PLAAT5, PLPPR3, ERLEC1P1, VWCE, FOXA1, FREM2, MLLT11, MFAP2, ACTN3, GATA6, CTD-2005D20.1, SOX21, AGPAT4, TGIF2, ACTC1, DLX5, ZNF764, KEL, SALL4,
SP8, GAL3ST3, HIC2, ACSS3, FAM184A, CTPS2, MMP26, PDE11A, KRTAP9-9, KDM5B, TIA1, HEPH, LRRTM1, CCDC177, FAM162B, FZD2, GLYATL1, SOX2, IGF2BP1, PRCP, RGS2, HEY2, SPANXN2, IGDCC3, RNASEH1P2,
SERPINF2, C5, MEX3A, PLEKHG4B, KCTD16, LLGL1, EXTL2, PCDHB5, SALL1, COL4A5, APOE, DPY19L3, PRKAB2, OR10G4, RARB, HNRNPLL, ZIC3, SINHCAF, RIT2, KLHL13, KCNE5, ACTA1, NUDT10, CFHR5, NMRK2,
ARSL, FSHR, PLCL1, PRTG, CLDN19, EFS, NR6A1, E2F5, ADAMTS19, MC3R, RP11-350D17.3, SLC2A14, CTD-2049O17.1, CSRP2, FRZB, PCDHB2, ADH5, GALNT16, PPP6R2P1, AC104131.1, ASH2L, FAM131B, SERPINF1, FZD7, OTX2,
TRPC4, ZNF738, LEFTY2, PCDHGB4, LRRN1, CCNB1IP1, CDH2, DCAF12L2, PARD6G, MESTP3, SERTM2, OR10G9, PAPSS1, CLCNKB, TRIM24, KLHL7, DGKK, SORD, RBM46, KLHDC8B, CTD-2342I9.1, OR1AA1P, LL22NC03-24A12.9, SALL2, RP11-807H22.5,
GPBAR1, RP1-215K18.4, BDH2, SEMA6A, SORD2P, RPL31P40, DCPH1, SLC5A12, RIMS4, AWAT2, OPN1MW2, PABPC4L, RP11-692N5.2, PRM1, CECR2, TUBB4A, N4BP2, TTC6, L1TD1, RP6-43L17.1, FAT1P1, SVOPL, CERS4, MTND4P8, ZC4H2,
ZFP42, NAALAD2, PCNAP1, SMO, ATP12A, HNRNPA0, MARCKSL1, BAMBI, FAM171A2, MARK2P12, RP11-72K17.1, LBH, RPL32P35, MAGED4B, SPRR2F, SYAP1, CDX2, CYP4X1, LDHAL6DP, CYP46A4P, RP11-767C4.1, TMEM178A, ROR2, SERINC5, CADM3,
MTND6P17, RP13-644M16.2, LMX1B, MGAM, MTTP, RHOU, ST8SIA2, LRRN2, GTF2IP4, RP11-478B11.2, IPO5P1, ZNF385B, RP11-224O19.4, UNC93A, GRIP2, CTD-2517O10.5, SHISA3, RP11-557C9.1, RAB11FIP4, LAMA1, OR6C65, EEF1GP7, P3H1, RP11-672A2.7, ITM2A,
DCC, SOHLH1, CLDN6, PRELID3BP8, CASK, DBN1, ZMYM3, DCX, DDAH2, BCL7A, PDGFRA, DOK4, CNN3, SHF, PITX2, CD276, TRAV18, ARID3A, RP11-320N7.1, CPN1, ZNF3, MYL7, RPS17P14, PGA4
